# Non-coding RNA Metabolism

Organism: Rattus norvegicus
Source: Reactome, Enrichment Map gene sets
Note: members projected from human orthologs

Genes (49):
- Aaas (aladin WD repeat nucleoporin)
- Clns1a (chloride nucleotide-sensitive channel 1A)
- Ddx20 (DEAD-box helicase 20)
- Gemin2 (gem (nuclear organelle) associated protein 2)
- Gemin4 (gem (nuclear organelle) associated protein 4)
- Gemin5 (gem (nuclear organelle) associated protein 5)
- Gemin6 (gem (nuclear organelle) associated protein 6)
- Gemin7 (gem (nuclear organelle) associated protein 7)
- Gemin7l1 (gem (nuclear organelle) associated protein 7-like 1)
- Gemin8 (gem (nuclear organelle) associated protein 8)
- Ndc1 (NDC1 transmembrane nucleoporin)
- Nup107 (nucleoporin 107)
- Nup133 (nucleoporin 133)
- Nup153 (nucleoporin 153)
- Nup155 (nucleoporin 155)
- Nup160 (nucleoporin 160)
- Nup188 (nucleoporin 188)
- Nup205 (nucleoporin 205)
- Nup210 (nucleoporin 210)
- Nup214 (nucleoporin 214)
- Nup35 (nucleoporin 35)
- Nup37 (nucleoporin 37)
- Nup42 (nucleoporin 42)
- Nup43 (nucleoporin 43)
- Nup50 (nucleoporin 50)
- Nup54 (nucleoporin 54)
- Nup58 (nucleoporin 58)
- Nup62 (nucleoporin 62)
- Nup85 (nucleoporin 85)
- Nup88 (nucleoporin 88)
- Nup93 (nucleoporin 93)
- Nup98 (nucleoporin 98 and 96 precursor)
- Pom121 (POM121 transmembrane nucleoporin)
- Prmt5 (protein arginine methyltransferase 5)
- Rae1 (ribonucleic acid export 1)
- Ranbp2 (RAN binding protein 2)
- Sec13 (SEC13, nuclear pore and COPII component)
- Smn1 (survival of motor neuron 1, telomeric)
- Snrpb (small nuclear ribonucleoprotein polypeptides B and B1)
- Snrpd1 (small nuclear ribonucleoprotein D1 polypeptide)
- Snrpd2 (small nuclear ribonucleoprotein D2 polypeptide)
- Snrpd3 (small nuclear ribonucleoprotein D3 polypeptide)
- Snrpe (small nuclear ribonucleoprotein polypeptide E)
- Snrpf (small nuclear ribonucleoprotein polypeptide F)
- Snrpg (small nuclear ribonucleoprotein polypeptide G)
- Snupn (snurportin 1)
- Tgs1 (trimethylguanosine synthase 1)
- Tpr (translocated promoter region, nuclear basket protein)
- Wdr77 (WD repeat domain 77)

Identifier: R-RNO-194441.1
